Curated Gene Ontology annotations of one organism
Evidence codes: ISS sequence or structural similarity

periplasmic space (cellular component, GO:0042597)
- idrB (Iodate reductase subunit IdrB): located in, ISS
- idrP1 (Cytochrome-c peroxidase IdrP1): located in, ISS
- idrA (Iodate reductase subunit IdrA): located in, ISS
- idrP2 (Cytochrome-c peroxidase IdrP2): located in, ISS

Organism: Denitromonas iodatirespirans
